Organism: Homo sapiens
Source: HGNC gene groups

Members (3):
- GOT1
- GOT1L1
- GOT2

Gene group: Glutamic-oxaloacetic transaminase family (GOT)
Glutamate-oxalacetate transaminase (GOT) is a pyridoxal phosphate-dependent enzyme that exists in cytoplasmic and mitochondrial forms, GOT1 and GOT2, respectively. The two enzymes belong to the class-I pyridoxal-phosphate-dependent aminotransferase family, and are homodimeric, showing close homology. GOT1 is an important regulator of glutamate levels, as it is involved in the biosynthesis of L-glutamate from L-aspartate or L-cysteine. In addition, the aspartate aminotransferase activity is involved in hepatic glucose synthesis during development and in adipocyte glyceroneogenesis. GOT2 catalyzes the irreversible transamination of the L-tryptophan metabolite L-kynurenine to form kynurenic acid and the reversible transamination of L-aspartate + 2-oxoglutarate = oxaloacetate + L-glutamate. GOT2 plays a key role in amino acid metabolism and the metabolite exchange between mitochondria and cytosol. It also facilitates cellular uptake of long-chain free fatty acids. References: PMID:25624707.
Identifier: HGNC group 3516
Parent terms: subgroup of Transaminases
